Organism: Candida albicans SC5314
Source: Gene Ontology annotations
Aspect: molecular function
Evidence codes: IBA biological aspect of ancestor; IEA electronic annotation

Genes annotated directly (2):
- ADH4 (Adh4p): enables, IBA
- CAALFM_CR00710CA (3-oxoacyl-): enables, IBA

Genes annotated directly: enables, IEA (4):
- AMO1 (Amo1p)
- AMO2 (Amo2p)
- FESUR1 (Fesur1p)
- NUC2 (Nuc2p)

Further genes annotated to more specific terms (3):
CAALFM_C103940WA, NAD4, SDH4

GO term: quinone binding
Binding to a quinone, any member of a class of diketones derivable from aromatic compounds by conversion of two CH groups into CO groups with any necessary rearrangement of double bonds.
Identifier: GO:0048038
Parent terms: is a small molecule binding
Child terms with annotated genes: ubiquinone binding (3)
